Peromyscus californicus: curated Gene Ontology annotations
Source: UniProt-GOA
Evidence codes: ISS sequence or structural similarity

axoneme (cellular component, GO:0005930)
- Dnaaf1 (Dynein axonemal assembly factor 1): located in, ISS

dynein complex binding (molecular function, GO:0070840)
- Dnaaf1: enables, ISS

cilium assembly (biological process, GO:0060271)
- Dnaaf1: involved in, ISS
